# ACETYLCYSTEINE

Organism: Homo sapiens
Source: Probes & Drugs

Targets (21):
- IKBKB (inhibitor of nuclear factor kappa B kinase subunit beta): inhibitor
- SLC7A11 (solute carrier family 7 member 11): activator
- THPO (thrombopoietin): biochemical pActivity 4.5
- BLM (BLM RecQ like helicase): biochemical pActivity 6.0
- PTGS2 (prostaglandin-endoperoxide synthase 2): biochemical pActivity 5.62
- GRIN1 (glutamate ionotropic receptor NMDA type subunit 1): activator
- RECQL (RecQ like helicase): biochemical pActivity 5.85
- CHUK (component of inhibitor of nuclear factor kappa B kinase complex): inhibitor
- ACY1 (aminoacylase 1): substrate
- NFKB1 (nuclear factor kappa B subunit 1): biochemical pActivity 5.35
- KDM4E (lysine demethylase 4E): biochemical pActivity 4.6
- CHRM1 (cholinergic receptor muscarinic 1): biochemical pActivity 4.9
- FFP: biochemical pActivity 4.45
- GRIN2B (glutamate ionotropic receptor NMDA type subunit 2B): activator
- MAPT (microtubule associated protein tau): biochemical pActivity 4.62
- GRIN2A (glutamate ionotropic receptor NMDA type subunit 2A): activator
- PTGS1 (prostaglandin-endoperoxide synthase 1): biochemical pActivity 6.05
- GRIN2D (glutamate ionotropic receptor NMDA type subunit 2D): activator
- THRB (thyroid hormone receptor beta): biochemical pActivity 6.25
- GSS (glutathione synthetase): stimulator
- GRIN3A (glutamate ionotropic receptor NMDA type subunit 3A): activator
